Organism: Rattus norvegicus
Source: DrugCentral

Targets (5):
- Hrh1 (histamine receptor H 1): pIC50 4.7; gpcr
- Oprd1 (opioid receptor, delta 1): pKi 6.4; gpcr
- Oprk1 (opioid receptor, kappa 1): pKi 8.67; gpcr
- Oprm1 (opioid receptor, mu 1): pKi 8.82; gpcr
- Sigmar1 (sigma non-opioid intracellular receptor 1): pKi 8.67; gpcr

Compound: fentanyl
